# ADP:phosphate antiporter activity

Organism: Sus scrofa
Source: Gene Ontology annotations
Aspect: molecular function
Evidence codes: IBA biological aspect of ancestor; IEA electronic annotation

Enables the transfer of ADP from one side of a membrane to the other according to the reaction: ADP(out) + phosphate(in) = ADP(in) + phosphate(out).

Genes annotated directly (3):
- SLC25A23 (solute carrier family 25 member 23): enables, IBA; IEA
- SLC25A24 (solute carrier family 25 member 24): enables, IBA; IEA
- SLC25A41 (solute carrier family 25 member 41): enables, IBA

Identifier: GO:0140988
Synonyms: ADP:inorganic phosphate antiporter activity; inorganic phosphate:ADP antiporter activity
Parent terms: is a ADP transmembrane transporter activity; is a organophosphate:phosphate antiporter activity
